# osseous metaplasia

Organism: Mus musculus
Source: Mouse Genome Informatics, Mammalian Phenotype annotations of single-gene genotypes

the formation of mature bone elements in the stroma of a neoplasm

Genes whose perturbation gives this phenotype (1):
- Nf2 (neurofibromin 2): Nf2<tm1Gth>/Nf2<+> PMID:10887156

Identifier: MP:0010347
Parent terms: is a abnormal tumor morphology
